Organism: Homo sapiens
Source: miEAA, miRWalk GO mature

microRNAs (17):
- hsa-miR-125b-5p
- hsa-miR-766-3p
- hsa-miR-320a-3p
- hsa-miR-24-3p
- hsa-miR-935
- hsa-miR-199a-5p
- hsa-miR-99a-5p
- hsa-miR-34c-5p
- hsa-miR-100-5p
- hsa-miR-28-5p
- hsa-miR-17-5p
- hsa-miR-16-5p
- hsa-miR-192-5p
- hsa-miR-215-5p
- hsa-miR-98-5p
- hsa-miR-129-2-3p
- hsa-miR-185-5p

microRNA set: GO0004844 uracil dna n glycosylase activity
